Organism: Aspergillus nidulans FGSC A4
Source: Gene Ontology annotations
Aspect: molecular function
Evidence codes: IDA direct assay; IEA electronic annotation

Genes annotated directly (1):
- galA: enables, IDA PMID:16844780; IEA

GO term: arabinogalactan endo-1,4-beta-galactosidase activity
Catalysis of the endohydrolysis of (1->4)-beta-D-galactosidic linkages in arabinogalactans.
Identifier: GO:0031218
Synonyms: arabinogalactanase activity; endo-1,4-beta-galactanase activity; galactanase activity
Parent terms: is a galactosidase activity
